Gene set: protein s deficiency
Species: Homo sapiens
Database: Harmonizome dataset DISEASES Text-mining Gene-Disease Association Evidence Scores
Set type: disease
Association: gene-disease associations from automated text-mining of biomedical literature
Measurement: association by text-mining

Genes (36):
PROS1, F5, SERPINC1, F2, MTHFR, PROC, COX5A, C4BPB, PLG, SERPIND1, F8, F3, TFPI, THBD, PLAT, C4BPA, F12, APOH, TIAL1, PROCR, F7, DNAJC6, SERPINE1, MAP6, IGLV9-49,
F9, OR10K2, PROS2P, CDSN, VWF, LEMD3, PIGA, HRG, ASRGL1, F10, FBN1
